Organism: Homo sapiens
Source: ChEA3, ARCHS4 co-expression library
Content: the 300 genes whose expression follows the factor's most closely across public RNA-seq samples

Co-expressed genes (300):
TRBV5-8, TRAJ55, RCC2P2, TRAJ2, CNN2P9, THAP12, SNRPGP7, TRAJ1, TMSB4XP3, OR7E93P, SMG1P6, STON2, TRAJ25, HSPA13, BRD8, KATNBL1P3, TAF1, HUS1B, SLC25A46, CAPNS1, MINK1, OR7E157P, MGAT4B, GNB1, TUT4,
CDC42BPB, PRKCSH, RBM41, TAF7, EFCAB13, PYHIN1, ZNF699, TRAF7, ATN1, CHMP4B, BAG6, TMEM259, TRIM39, NFE2L1, MAP7D1, TLE5, GPR139, OSTF1P1, NACC1, MAT2B, RO60, ATP6V0C, MRPL39, GNB2, EXOC2,
ATXN7L3, ZNF550, ZNF548, AKT1, ARL14EP, INF2, ZNF624, GNPAT, BTBD2, NUCB1, CD151, ZC3H7B, MORC3, INPPL1, DDX5, CIC, PBX2, VBP1, PGBD4, PLXNB2, SLC22A16, POLH, TPM3P7, ARF3, DAB2IP,
U2AF2, LAMP1, LDHAP4, MAP2K2, SORBS3, MLLT11, ZMIZ2, GRINA, HDGF, GANAB, MLLT1, PLRG1, ZNF460, TFE3, SH3GL1, GSK3A, SNRNP70, SCRIB, MYO1C, NCOR2, SKI, RAD23B, SCAF1, XPOTP1, ACTN4,
ZNF627, ZDHHC8, GSTA4, CSNK1G2, OR7E121P, CARM1, PPP1R12C, HNRNPUL2, NDST1, MYH9, PRRC2A, PEX11B, SELENON, RRBP1, ERGIC1, DVL1, HNRNPL, PGAP6, CENPB, ACADVL, ZFAND6, PTMS, ITPK1, NELFB, GTF3C2,
SDF4, ZNF737, R3HCC1L, PTPA, LASP1, TIGD1, SRP9, CCDC90B, DNM2, LYPLA1P1, CNOT12, CEPT1, ABHD17A, APP, PXN, TAOK2, RBM4, LZTS2, ZFAND3, GNG2, ZBTB7B, CTDNEP1, FAM120A, ERF, AP3D1,
TRIM8, CRTAP, DNAJB2, ARHGDIA, SUB1, RPS26P4, FBRSL1, CAPN1, FBRS, ATP1A1, BCL2L2, MTA1, RAB5C, NDUFA5P3, MIDN, KIF1C, DYNLL2, PPA2, ACTN1, CLSTN1, ZNF274, PTPRF, KLHL9, ITGB5, MOGS,
PRR12, UPF1, FLII, PABPN1, PPP1R9B, GIPC1, RPL37P4, CTSO, CD81, STMN1, PIP5K1C, NYAP2, PKN1, GNA11, ZNF749, ARHGEF11, NSL1, ZNF708, CEP170P1, SYMPK, UBE2N, RIF1, CCND2, INTS1, TRGV10,
ARFGAP1, YWHAQP9, BCL9L, COL18A1, TTC39CP1, SLC39A7, PNPLA6, RPS6KA4, PLCB3, DNAJC5, TSPAN9, DDHD1, MYL10, FBXL19, CALM3, CXADR, DAZAP1, SLC2A4RG, ECE1, ALG9, LRP10, SEPTIN9, NXPH1, RXRA, RRN3P1,
FKBP10, HNRNPUL1, ATP5F1AP4, EDEM2, FBXO30, NIBAN2, OSER1, RANBP17, DLGAP5P1, ZNF865, PRKACA, KIAA2013, S100PBP, ZBTB4, TRBV4-2, PAK1IP1, TMEM9B, RRN3, ATAT1, ULK1, PCDHB2, SFR1, ZNF644, SSBP2, ZSCAN31,
DCTN6, TLN1, PPP6R1, GPBP1, LRRC40, INO80C, SBF1, PRPF19, CUZD1, NXPH2, LMF2, RSPRY1, KLF16, PSPHP1, MAZ, GATAD2A, BTF3L4, GNAI2, TIMP2, STRN4, PDIK1L, CEP170B, HNRNPUL2-BSCL2, GPR50, GIT1,
THTPA, HDLBP, SLC16A14, TMEM63B, ANAPC13, APIP, TM2D3, PTPN23, CYB5R3, CLUH, ZNF200, LYG2, WSB1, FGF13, CNEP1R1, FXYD6, WDTC1, ASF1A, MARK2, BCAR1, HDAC7, SRRM2, MRFAP1L1, RAB1B, IP6K2

Transcription factor: ZNF17 (zinc finger protein 17)
